Organism: Homo sapiens
Source: miEAA, GO Annotations indirect mature

microRNAs (787):
hsa-let-7a-5p, hsa-let-7b-5p, hsa-let-7c-5p, hsa-let-7d-5p, hsa-let-7e-5p, hsa-let-7f-5p, hsa-let-7g-5p, hsa-let-7i-5p, hsa-miR-1-3p, hsa-miR-100-3p, hsa-miR-101-3p, hsa-miR-103a-3p, hsa-miR-106a-3p, hsa-miR-106a-5p, hsa-miR-106b-3p, hsa-miR-106b-5p, hsa-miR-107, hsa-miR-10a-5p, hsa-miR-10b-3p, hsa-miR-10b-5p, hsa-miR-1178-3p, hsa-miR-1184, hsa-miR-1193, hsa-miR-1207-5p, hsa-miR-122-5p,
hsa-miR-1224-5p, hsa-miR-1226-5p, hsa-miR-1229-3p, hsa-miR-1237-3p, hsa-miR-1237-5p, hsa-miR-1238-5p, hsa-miR-124-3p, hsa-miR-1243, hsa-miR-1245a, hsa-miR-1245b-5p, hsa-miR-1248, hsa-miR-1249-5p, hsa-miR-1251-5p, hsa-miR-1252-5p, hsa-miR-1255a, hsa-miR-1255b-5p, hsa-miR-1256, hsa-miR-125a-3p, hsa-miR-125a-5p, hsa-miR-125b-5p, hsa-miR-126-5p, hsa-miR-1263, hsa-miR-1266-5p, hsa-miR-1271-5p, hsa-miR-1275,
hsa-miR-1276, hsa-miR-1277-5p, hsa-miR-1286, hsa-miR-129-5p, hsa-miR-1295a, hsa-miR-1296-3p, hsa-miR-1298-3p, hsa-miR-1301-5p, hsa-miR-1304-3p, hsa-miR-1306-5p, hsa-miR-130a-3p, hsa-miR-130b-3p, hsa-miR-132-3p, hsa-miR-1321, hsa-miR-1324, hsa-miR-133a-3p, hsa-miR-133b, hsa-miR-134-5p, hsa-miR-1343-3p, hsa-miR-1343-5p, hsa-miR-137-3p, hsa-miR-138-5p, hsa-miR-142-3p, hsa-miR-143-3p, hsa-miR-143-5p,
hsa-miR-144-3p, hsa-miR-145-3p, hsa-miR-1468-3p, hsa-miR-146b-5p, hsa-miR-148a-3p, hsa-miR-148b-3p, hsa-miR-149-3p, hsa-miR-149-5p, hsa-miR-150-5p, hsa-miR-151a-3p, hsa-miR-151a-5p, hsa-miR-152-3p, hsa-miR-154-5p, hsa-miR-155-5p, hsa-miR-15a-5p, hsa-miR-15b-5p, hsa-miR-16-2-3p, hsa-miR-16-5p, hsa-miR-17-5p, hsa-miR-181a-2-3p, hsa-miR-181a-5p, hsa-miR-181b-2-3p, hsa-miR-181b-3p, hsa-miR-182-5p, hsa-miR-1825,
hsa-miR-1827, hsa-miR-183-5p, hsa-miR-184, hsa-miR-185-3p, hsa-miR-185-5p, hsa-miR-186-3p, hsa-miR-186-5p, hsa-miR-187-5p, hsa-miR-18a-3p, hsa-miR-18a-5p, hsa-miR-1909-3p, hsa-miR-190a-3p, hsa-miR-1910-3p, hsa-miR-1911-5p, hsa-miR-192-3p, hsa-miR-192-5p, hsa-miR-193a-5p, hsa-miR-193b-3p, hsa-miR-193b-5p, hsa-miR-194-5p, hsa-miR-195-3p, hsa-miR-195-5p, hsa-miR-197-3p, hsa-miR-1972, hsa-miR-1976,
hsa-miR-19a-3p, hsa-miR-19b-3p, hsa-miR-200a-3p, hsa-miR-202-3p, hsa-miR-203a-3p, hsa-miR-203b-3p, hsa-miR-204-3p, hsa-miR-204-5p, hsa-miR-20a-5p, hsa-miR-20b-5p, hsa-miR-21-5p, hsa-miR-211-3p, hsa-miR-211-5p, hsa-miR-2110, hsa-miR-2115-3p, hsa-miR-2115-5p, hsa-miR-212-3p, hsa-miR-212-5p, hsa-miR-214-3p, hsa-miR-214-5p, hsa-miR-215-5p, hsa-miR-218-5p, hsa-miR-219a-2-3p, hsa-miR-219a-5p, hsa-miR-219b-3p,
hsa-miR-219b-5p, hsa-miR-221-3p, hsa-miR-222-3p, hsa-miR-223-5p, hsa-miR-2277-3p, hsa-miR-2278, hsa-miR-23a-5p, hsa-miR-23b-5p, hsa-miR-24-3p, hsa-miR-2467-3p, hsa-miR-25-3p, hsa-miR-2682-5p, hsa-miR-26a-5p, hsa-miR-26b-5p, hsa-miR-296-3p, hsa-miR-29a-3p, hsa-miR-29a-5p, hsa-miR-29b-1-5p, hsa-miR-29b-2-5p, hsa-miR-29c-3p, hsa-miR-300, hsa-miR-301a-3p, hsa-miR-301b-3p, hsa-miR-302a-3p, hsa-miR-302b-3p,
hsa-miR-302c-3p, hsa-miR-302c-5p, hsa-miR-302d-3p, hsa-miR-302e, hsa-miR-302f, hsa-miR-30a-5p, hsa-miR-30c-5p, hsa-miR-30d-5p, hsa-miR-31-3p, hsa-miR-31-5p, hsa-miR-3117-3p, hsa-miR-3120-3p, hsa-miR-3121-3p, hsa-miR-3126-5p, hsa-miR-3133, hsa-miR-3135b, hsa-miR-3142, hsa-miR-3144-5p, hsa-miR-3149, hsa-miR-3150a-3p, hsa-miR-3150b-3p, hsa-miR-3155a, hsa-miR-3155b, hsa-miR-3156-5p, hsa-miR-3166,
hsa-miR-3169, hsa-miR-3170, hsa-miR-3175, hsa-miR-3180-5p, hsa-miR-3190-5p, hsa-miR-3192-5p, hsa-miR-3197, hsa-miR-3199, hsa-miR-320a-3p, hsa-miR-320c, hsa-miR-323a-3p, hsa-miR-324-3p, hsa-miR-324-5p, hsa-miR-325, hsa-miR-326, hsa-miR-328-3p, hsa-miR-329-3p, hsa-miR-329-5p, hsa-miR-330-3p, hsa-miR-335-3p, hsa-miR-335-5p, hsa-miR-33a-3p, hsa-miR-33a-5p, hsa-miR-33b-5p, hsa-miR-340-5p,
hsa-miR-34a-5p, hsa-miR-34b-5p, hsa-miR-34c-3p, hsa-miR-3606-3p, hsa-miR-3613-3p, hsa-miR-3614-5p, hsa-miR-3616-3p, hsa-miR-3618, hsa-miR-3619-3p, hsa-miR-3619-5p, hsa-miR-362-3p, hsa-miR-3620-3p, hsa-miR-363-5p, hsa-miR-3649, hsa-miR-3652, hsa-miR-365a-5p, hsa-miR-365b-5p, hsa-miR-3660, hsa-miR-3663-5p, hsa-miR-3664-3p, hsa-miR-3664-5p, hsa-miR-3666, hsa-miR-3667-3p, hsa-miR-3672, hsa-miR-3674,
hsa-miR-3675-5p, hsa-miR-3678-3p, hsa-miR-3680-3p, hsa-miR-3684, hsa-miR-3686, hsa-miR-3690, hsa-miR-3691-3p, hsa-miR-3692-5p, hsa-miR-372-3p, hsa-miR-373-3p, hsa-miR-374a-5p, hsa-miR-374b-3p, hsa-miR-376a-3p, hsa-miR-376a-5p, hsa-miR-377-5p, hsa-miR-378a-3p, hsa-miR-378a-5p, hsa-miR-378j, hsa-miR-381-3p, hsa-miR-382-3p, hsa-miR-382-5p, hsa-miR-383-3p, hsa-miR-383-5p, hsa-miR-3908, hsa-miR-3910,
hsa-miR-3915, hsa-miR-3918, hsa-miR-3919, hsa-miR-3920, hsa-miR-3921, hsa-miR-3926, hsa-miR-3927-3p, hsa-miR-3928-3p, hsa-miR-3934-5p, hsa-miR-3935, hsa-miR-3940-5p, hsa-miR-3941, hsa-miR-3942-5p, hsa-miR-3977, hsa-miR-410-3p, hsa-miR-411-5p, hsa-miR-412-3p, hsa-miR-421, hsa-miR-423-3p, hsa-miR-424-5p, hsa-miR-425-5p, hsa-miR-4252, hsa-miR-4256, hsa-miR-4263, hsa-miR-4266,
hsa-miR-4270, hsa-miR-4271, hsa-miR-4279, hsa-miR-4282, hsa-miR-4283, hsa-miR-4284, hsa-miR-4294, hsa-miR-4295, hsa-miR-4306, hsa-miR-4308, hsa-miR-4311, hsa-miR-4312, hsa-miR-4314, hsa-miR-4325, hsa-miR-4328, hsa-miR-4420, hsa-miR-4430, hsa-miR-4433a-3p, hsa-miR-4436b-3p, hsa-miR-4438, hsa-miR-4441, hsa-miR-4445-5p, hsa-miR-4446-3p, hsa-miR-4447, hsa-miR-4458,
hsa-miR-4466, hsa-miR-4468, hsa-miR-4472, hsa-miR-4473, hsa-miR-4481, hsa-miR-4485-5p, hsa-miR-4488, hsa-miR-4492, hsa-miR-4494, hsa-miR-4495, hsa-miR-4498, hsa-miR-449c-5p, hsa-miR-4500, hsa-miR-4503, hsa-miR-4505, hsa-miR-4507, hsa-miR-4509, hsa-miR-4510, hsa-miR-4514, hsa-miR-4518, hsa-miR-451b, hsa-miR-452-3p, hsa-miR-4522, hsa-miR-4524a-3p, hsa-miR-4524b-3p,
hsa-miR-4525, hsa-miR-4526, hsa-miR-4528, hsa-miR-454-3p, hsa-miR-455-3p, hsa-miR-4632-5p, hsa-miR-4634, hsa-miR-4635, hsa-miR-4639-3p, hsa-miR-4642, hsa-miR-4643, hsa-miR-4644, hsa-miR-4645-5p, hsa-miR-4646-5p, hsa-miR-4650-5p, hsa-miR-4653-3p, hsa-miR-4653-5p, hsa-miR-4659a-3p, hsa-miR-4659b-3p, hsa-miR-466, hsa-miR-4665-5p, hsa-miR-4666a-5p, hsa-miR-4667-5p, hsa-miR-4668-3p, hsa-miR-4671-3p,
hsa-miR-4673, hsa-miR-4677-3p, hsa-miR-4679, hsa-miR-4680-5p, hsa-miR-4682, hsa-miR-4684-5p, hsa-miR-4686, hsa-miR-4689, hsa-miR-4690-3p, hsa-miR-4690-5p, hsa-miR-4692, hsa-miR-4695-5p, hsa-miR-4696, hsa-miR-4697-5p, hsa-miR-4698, hsa-miR-4699-3p, hsa-miR-4700-5p, hsa-miR-4703-5p, hsa-miR-4704-5p, hsa-miR-4705, hsa-miR-4708-3p, hsa-miR-4708-5p, hsa-miR-4710, hsa-miR-4711-5p, hsa-miR-4714-5p,
hsa-miR-4715-3p, hsa-miR-4716-3p, hsa-miR-4717-5p, hsa-miR-4719, hsa-miR-4721, hsa-miR-4722-3p, hsa-miR-4722-5p, hsa-miR-4723-5p, hsa-miR-4725-3p, hsa-miR-4727-5p, hsa-miR-4728-5p, hsa-miR-4731-5p, hsa-miR-4739, hsa-miR-4740-3p, hsa-miR-4744, hsa-miR-4745-5p, hsa-miR-4746-3p, hsa-miR-4755-5p, hsa-miR-4756-3p, hsa-miR-4756-5p, hsa-miR-4757-5p, hsa-miR-4758-5p, hsa-miR-4759, hsa-miR-4761-3p, hsa-miR-4763-3p,
hsa-miR-4766-3p, hsa-miR-4768-3p, hsa-miR-4769-3p, hsa-miR-4770, hsa-miR-4776-5p, hsa-miR-4777-3p, hsa-miR-4779, hsa-miR-4782-3p, hsa-miR-4784, hsa-miR-4785, hsa-miR-4786-5p, hsa-miR-4789-5p, hsa-miR-4795-3p, hsa-miR-4799-5p, hsa-miR-4803, hsa-miR-484, hsa-miR-485-3p, hsa-miR-486-3p, hsa-miR-491-3p, hsa-miR-495-3p, hsa-miR-497-5p, hsa-miR-498-5p, hsa-miR-5001-5p, hsa-miR-5002-5p, hsa-miR-5003-3p,
hsa-miR-5004-3p, hsa-miR-5006-3p, hsa-miR-5007-3p, hsa-miR-5008-3p, hsa-miR-5010-5p, hsa-miR-5011-5p, hsa-miR-503-5p, hsa-miR-504-3p, hsa-miR-504-5p, hsa-miR-505-5p, hsa-miR-506-5p, hsa-miR-508-3p, hsa-miR-5089-5p, hsa-miR-5093, hsa-miR-5094, hsa-miR-510-3p, hsa-miR-512-3p, hsa-miR-513a-3p, hsa-miR-513b-3p, hsa-miR-513b-5p, hsa-miR-513c-3p, hsa-miR-516a-3p, hsa-miR-516b-3p, hsa-miR-517-5p, hsa-miR-5187-5p,
hsa-miR-5193, hsa-miR-519a-3p, hsa-miR-519b-3p, hsa-miR-519c-3p, hsa-miR-519d-3p, hsa-miR-520a-3p, hsa-miR-520a-5p, hsa-miR-520b-3p, hsa-miR-520c-3p, hsa-miR-520d-3p, hsa-miR-520d-5p, hsa-miR-520e-3p, hsa-miR-524-5p, hsa-miR-525-5p, hsa-miR-526b-3p, hsa-miR-539-3p, hsa-miR-541-3p, hsa-miR-542-5p, hsa-miR-545-3p, hsa-miR-548a-5p, hsa-miR-548ab, hsa-miR-548ad-5p, hsa-miR-548ae-5p, hsa-miR-548aj-5p, hsa-miR-548ak,
hsa-miR-548am-5p, hsa-miR-548an, hsa-miR-548ap-5p, hsa-miR-548aq-5p, hsa-miR-548ar-5p, hsa-miR-548as-5p, hsa-miR-548at-5p, hsa-miR-548au-5p, hsa-miR-548av-5p, hsa-miR-548aw, hsa-miR-548ay-5p, hsa-miR-548az-5p, hsa-miR-548b-5p, hsa-miR-548bb-5p, hsa-miR-548c-3p, hsa-miR-548c-5p, hsa-miR-548d-5p, hsa-miR-548e-5p, hsa-miR-548f-5p, hsa-miR-548g-5p, hsa-miR-548h-5p, hsa-miR-548i, hsa-miR-548j-5p, hsa-miR-548k, hsa-miR-548l,
hsa-miR-548n, hsa-miR-548o-5p, hsa-miR-548p, hsa-miR-548s, hsa-miR-548t-5p, hsa-miR-548v, hsa-miR-548w, hsa-miR-548x-5p, hsa-miR-548y, hsa-miR-551b-5p, hsa-miR-5571-5p, hsa-miR-5572, hsa-miR-5582-5p, hsa-miR-5583-3p, hsa-miR-5587-5p, hsa-miR-5588-3p, hsa-miR-5589-5p, hsa-miR-559, hsa-miR-568, hsa-miR-5680, hsa-miR-5681a, hsa-miR-5685, hsa-miR-5688, hsa-miR-5689, hsa-miR-5692a,
hsa-miR-5698, hsa-miR-5701, hsa-miR-571, hsa-miR-576-5p, hsa-miR-578, hsa-miR-5787, hsa-miR-581, hsa-miR-582-5p, hsa-miR-583, hsa-miR-586, hsa-miR-590-5p, hsa-miR-593-5p, hsa-miR-602, hsa-miR-603, hsa-miR-605-3p, hsa-miR-6071, hsa-miR-6074, hsa-miR-6077, hsa-miR-6079, hsa-miR-6081, hsa-miR-6085, hsa-miR-6086, hsa-miR-6088, hsa-miR-6125, hsa-miR-6127,
hsa-miR-6129, hsa-miR-6130, hsa-miR-6131, hsa-miR-6132, hsa-miR-6133, hsa-miR-615-3p, hsa-miR-615-5p, hsa-miR-6165, hsa-miR-619-5p, hsa-miR-623, hsa-miR-624-3p, hsa-miR-625-5p, hsa-miR-627-5p, hsa-miR-628-3p, hsa-miR-637, hsa-miR-640, hsa-miR-646, hsa-miR-649, hsa-miR-6502-5p, hsa-miR-6504-3p, hsa-miR-6506-5p, hsa-miR-6507-5p, hsa-miR-6509-3p, hsa-miR-651-3p, hsa-miR-6510-5p,
hsa-miR-6511a-3p, hsa-miR-6511a-5p, hsa-miR-6511b-3p, hsa-miR-6511b-5p, hsa-miR-6513-3p, hsa-miR-6514-3p, hsa-miR-652-3p, hsa-miR-653-3p, hsa-miR-654-5p, hsa-miR-655-5p, hsa-miR-658, hsa-miR-660-3p, hsa-miR-671-5p, hsa-miR-6719-3p, hsa-miR-6721-5p, hsa-miR-6722-3p, hsa-miR-6727-3p, hsa-miR-6730-3p, hsa-miR-6731-5p, hsa-miR-6734-3p, hsa-miR-6734-5p, hsa-miR-6735-5p, hsa-miR-6737-3p, hsa-miR-6737-5p, hsa-miR-6742-3p,
hsa-miR-6743-5p, hsa-miR-6744-3p, hsa-miR-6745, hsa-miR-6747-3p, hsa-miR-675-5p, hsa-miR-6750-5p, hsa-miR-6751-5p, hsa-miR-6752-3p, hsa-miR-6752-5p, hsa-miR-6754-3p, hsa-miR-6754-5p, hsa-miR-6755-3p, hsa-miR-6758-5p, hsa-miR-6763-5p, hsa-miR-6765-5p, hsa-miR-6766-3p, hsa-miR-6769a-5p, hsa-miR-6769b-5p, hsa-miR-6777-3p, hsa-miR-6777-5p, hsa-miR-6778-3p, hsa-miR-6780a-3p, hsa-miR-6780b-5p, hsa-miR-6781-5p, hsa-miR-6782-3p,
hsa-miR-6783-3p, hsa-miR-6785-5p, hsa-miR-6790-3p, hsa-miR-6791-3p, hsa-miR-6792-5p, hsa-miR-6793-3p, hsa-miR-6793-5p, hsa-miR-6794-3p, hsa-miR-6794-5p, hsa-miR-6795-5p, hsa-miR-6797-5p, hsa-miR-6800-5p, hsa-miR-6803-5p, hsa-miR-6804-5p, hsa-miR-6807-5p, hsa-miR-6808-5p, hsa-miR-6809-5p, hsa-miR-6811-3p, hsa-miR-6811-5p, hsa-miR-6812-5p, hsa-miR-6813-5p, hsa-miR-6817-5p, hsa-miR-6819-5p, hsa-miR-6820-5p, hsa-miR-6821-3p,
hsa-miR-6822-3p, hsa-miR-6822-5p, hsa-miR-6823-5p, hsa-miR-6825-5p, hsa-miR-6827-5p, hsa-miR-6828-3p, hsa-miR-6828-5p, hsa-miR-6829-3p, hsa-miR-6831-5p, hsa-miR-6832-3p, hsa-miR-6834-3p, hsa-miR-6834-5p, hsa-miR-6835-5p, hsa-miR-6836-5p, hsa-miR-6837-3p, hsa-miR-6838-5p, hsa-miR-6839-5p, hsa-miR-6841-3p, hsa-miR-6842-5p, hsa-miR-6843-3p, hsa-miR-6846-5p, hsa-miR-6847-3p, hsa-miR-6848-3p, hsa-miR-6848-5p, hsa-miR-6849-3p,
hsa-miR-6852-5p, hsa-miR-6855-5p, hsa-miR-6856-3p, hsa-miR-6856-5p, hsa-miR-6858-5p, hsa-miR-6864-3p, hsa-miR-6866-5p, hsa-miR-6868-3p, hsa-miR-6870-5p, hsa-miR-6873-5p, hsa-miR-6875-3p, hsa-miR-6875-5p, hsa-miR-6878-3p, hsa-miR-6878-5p, hsa-miR-6879-5p, hsa-miR-6880-5p, hsa-miR-6881-5p, hsa-miR-6883-5p, hsa-miR-6887-3p, hsa-miR-6887-5p, hsa-miR-6889-3p, hsa-miR-6889-5p, hsa-miR-6890-3p, hsa-miR-6890-5p, hsa-miR-6893-5p,
hsa-miR-6895-5p, hsa-miR-7-1-3p, hsa-miR-7-2-3p, hsa-miR-7106-3p, hsa-miR-7109-5p, hsa-miR-7110-5p, hsa-miR-7111-5p, hsa-miR-7112-5p, hsa-miR-7113-3p, hsa-miR-7151-3p, hsa-miR-7155-5p, hsa-miR-7157-3p, hsa-miR-7158-3p, hsa-miR-7162-5p, hsa-miR-744-5p, hsa-miR-760, hsa-miR-761, hsa-miR-762, hsa-miR-764, hsa-miR-767-3p, hsa-miR-769-3p, hsa-miR-7843-5p, hsa-miR-7855-5p, hsa-miR-7977, hsa-miR-802,
hsa-miR-8052, hsa-miR-8054, hsa-miR-8055, hsa-miR-8063, hsa-miR-8064, hsa-miR-8069, hsa-miR-8075, hsa-miR-8079, hsa-miR-8081, hsa-miR-8083, hsa-miR-8085, hsa-miR-8089, hsa-miR-8485, hsa-miR-873-5p, hsa-miR-877-3p, hsa-miR-877-5p, hsa-miR-892b, hsa-miR-892c-5p, hsa-miR-9-5p, hsa-miR-92a-1-5p, hsa-miR-92a-2-5p, hsa-miR-92a-3p, hsa-miR-92b-5p, hsa-miR-93-3p, hsa-miR-93-5p,
hsa-miR-937-5p, hsa-miR-939-3p, hsa-miR-939-5p, hsa-miR-940, hsa-miR-942-5p, hsa-miR-944, hsa-miR-95-5p, hsa-miR-96-5p, hsa-miR-98-5p, hsa-miR-99a-3p, hsa-miR-99a-5p, hsa-miR-99b-3p

microRNA set: miRNA processing (GO:0035196)
